Disease: familial temporal lobe epilepsy 7
Species: Mus musculus
Database: Alliance of Genome Resources disease annotations
Description: A temporal lobe epilepsy characterized by autosomal dominant inheritance of focal seizures with prominent auditory symptoms and that has material basis in heterozygous mutation in the RELN gene on chromosome 7q22.
Identifier: DOID:0060751
Synonyms: ETL7
Parent terms: is a autosomal dominant disease; is a temporal lobe epilepsy
Evidence codes: IEA electronic annotation

Associated genes (1):
- Reln (reelin): implicated via orthology, IEA based on RELN (Hsa)
